Organism: Gallus gallus
Source: Gene Ontology annotations
Aspect: biological process
Evidence codes: IEA electronic annotation

Genes annotated directly (1):
- TRIB1 (tribbles pseudokinase 1): involved in, IEA

GO term: positive regulation of eosinophil differentiation
Any process that activates or increases the frequency, rate or extent of eosinophil differentiation.
Identifier: GO:0045645
Synonyms: up regulation of eosinophil differentiation; up-regulation of eosinophil differentiation; upregulation of eosinophil differentiation
Parent terms: is a positive regulation of granulocyte differentiation; is a regulation of eosinophil differentiation
Regulates: positively regulates eosinophil differentiation
